microRNA set: rno04650 Natural killer cell mediated cytotoxicity
Species: Rattus norvegicus
Database: miEAA, miRWalk Pathways mature

microRNAs (4):
rno-miR-290, rno-miR-499-5p, rno-miR-384-5p, rno-miR-21-5p
